Organism: Homo sapiens
Source: MSigDB 2026.2.Hs, GO biological process

Members (141):
ABCD1 ACTN3 AK4 ANTKMT ATP5F1A ATP5F1B ATP5F1C ATP5F1D ATP5F1E ATP5F1EP2 ATP5IF1 ATP5ME ATP5MF ATP5MG ATP5MGL ATP5PB ATP5PD ATP5PF ATP5PO ATP7A ATPSCKMT C2orf69 CCNB1 CDK1 CHCHD2
COX4I1 COX4I2 COX5A COX5B COX6A1 COX6A2 COX6B1 COX6B2 COX6C COX7A1 COX7A2 COX7A2L COX7A2P2 COX7B COX7B2 COX7C COX8A COX8C COXFA4 COXFA4L2 CYC1 CYCS DGUOK DNAJC30 ETFRF1
GHITM ISCU MACROH2A1 MIMS2 MIR210 MLDHR MLXIPL MT-ATP6 MT-ATP8 MT-CO1 MT-CO2 MT-CO3 MT-CYB MT-ND1 MT-ND2 MT-ND3 MT-ND4 MT-ND4L MT-ND5 MT-ND6 MTCO2P12 NDUFA1 NDUFA10 NDUFA11 NDUFA12
NDUFA13 NDUFA2 NDUFA3 NDUFA5 NDUFA6 NDUFA7 NDUFA8 NDUFA9 NDUFAB1 NDUFAF1 NDUFB1 NDUFB10 NDUFB11 NDUFB2 NDUFB3 NDUFB4 NDUFB5 NDUFB6 NDUFB7 NDUFB8 NDUFB9 NDUFC1 NDUFC2 NDUFC2-KCTD14 NDUFS1
NDUFS2 NDUFS3 NDUFS4 NDUFS5 NDUFS6 NDUFS7 NDUFS8 NDUFV1 NDUFV2 NDUFV3 NUPR1 PARK7 PINK1 PPIF RHOA SDHA SDHAF2 SDHB SDHC SDHD SHMT2 SIRT3 SLC25A33 SLC25A51 SNCA
STOML2 TEFM TNF UQCC2 UQCC3 UQCR10 UQCR11 UQCRB UQCRC1 UQCRC2 UQCRFS1 UQCRFS1P1 UQCRH UQCRHL UQCRQ VCP

Gene set: GOBP_OXIDATIVE_PHOSPHORYLATION
oxidative phosphorylation
Exact source: GO:0006119
